# HEC59

Organism: Homo sapiens
Source: Harmonizome dataset CCLE Cell Line Gene Mutation Profiles
Set type: cell line
Association: gene-cell line associations by mutation of gene in cell line
Measurement: gene mutation by hybrid capture sequencing

cell line derived from endometrium (Cancer Cell Line Encyclopedia)

Genes (634):
BCL11A, CLTCL1, PRDM16, MUSK, TP73, CACNB2, FUS, PTK2, MMP8, ALK, BRAF, MFSD2A, TNFRSF8, ABI1, IKZF3, IL21R, CYP24A1, TNFRSF13C, TLR9, LMNB2, FLT1, TOX, NEXMIF, CYP27B1, TNK2,
MYH1, FN1, ADGRG4, STAR, GAK, HIP1, SIK3, REM1, AIFM3, NFIA, ITPR2, NPR1, TTBK2, COL1A1, ABCA3, NEK9, TG, SS18L1, NPRL2, SIK1, GRK2, CLK1, MINK1, MAST1, NAV3,
CDC73, BRIP1, PRKCZ, ERBB4, ZNF608, ROR2, ADAMTS2, CYLD, MARK1, ROCK2, SUFU, TRADD, MYO3A, MEN1, UNC79, PDPK1, HIF1A, PATZ1, DSTYK, SP140, STAT5B, TOP2A, MAML1, LHFPL6, CNTN1,
AKT2, TENM1, FHIT, PTEN, BRD2, FGFR2, TLK2, BCR, ERG, HIPK4, SMAD3, AKAP4, RPL22, SACS, CDK8, SOS1, PAK2, BICRA, FES, NSD1, MITF, CHRNA5, HDAC2, BRD3, KAT6B,
LRRC7, GRIA3, KDSR, CDK6, PLAT, SEPTIN9, TMPO, DRD2, NLRP6, NCAM1, CHD1, TCF12, PSKH2, NKD2, ERBB3, CAMKV, SMG1, CHD9, STAT5A, CSNK2A2, ACVR1B, THBS3, FOXO4, MAPK15, FYN,
TRIP13, RAG1, FASN, CREB3L2, SCARA5, WRN, AURKC, GNAS, RAB15, TFDP1, DYRK1A, PIK3R1, RPS6KA2, PRKCG, DIABLO, TAOK1, PRKAA2, HSP90B1, TNK1, ELF4, BMPR1B, PIP4K2B, ACACA, SRPK3, EPHA1,
NEK3, CAMK2G, NCOA3, FAS, TIAM1, ULK2, FLNC, PSEN1, MAP2K4, CAMK1G, LAMA1, AKAP9, TNKS2, CAD, ARHGEF7, MAP3K10, CSPG4, CCND2, PRKCD, COA3, HMGA2, DOCK3, TRIM42, MAFB, FLCN,
LRP1B, AAK1, HDAC4, DICER1, RICTOR, DIP2C, MATK, BMPR2, HOXA9, ACACB, DHFR, ROBO2, OBSCN, ARID1A, GUCY1A2, LRP2, RUNX1, EWSR1, CPAMD8, SMARCA4, NOTCH4, FLNB, RAPGEF2, MYLK, SLC22A15,
PTPRT, SLC6A8, TNN, MSI2, BRD4, BCL11B, CXCR4, PASK, STAC2, KCNH2, NEDD9, EPHB6, FANCE, TAF1, MSH6, BIRC6, STAT3, MAPK10, SIRT1, BMPR1A, TRIM33, NUP210, ADCK1, CNTN5, DDX6,
MAPK1, CARD9, HEPH, NOS3, FOXO3, VPS13B, MYB, NUP98, TERT, DACH1, WNK4, ABCC4, JUN, GSK3A, SYK, PI4KB, KALRN, PTCH1, CDC42BPG, CTNNB1, GNAQ, ATM, FZD1, RAF1, DST,
MLLT1, TGFB2, LZTR1, PIK3CA, FBN1, TPM3, PKHD1, TLN1, RECQL4, FGFR4, ULK1, MST1R, CCNA2, PNMT, ABL2, RIPK1, ELK1, SRPK1, MAP2K1, PER1, MARK3, TRPM8, MARK4, ADAMTSL3, ALPK2,
PIK3C2A, GRAMD1B, CIT, BCAR1, GPR87, PLCG1, STRN4, MYD88, CTTN, IRS1, GCNT2, TRAF6, TTN, MLLT10, NUAK1, RBM15, PIK3C2G, ATR, TBK1, RPS6KB1, JAK2, COQ8A, CREBBP, PREX2, NUTM1,
PLCG2, MLLT6, ARHGAP29, EGFR, TIE1, APC, XPO4, HBD, ULK4, EIF2B5, PIP5KL1, LDLR, CARD11, RNASEL, CACNA1F, PRKDC, ROBO1, VEGFC, CDK12, NR1H2, ADAMTS18, PDK1, SMAD7, MMP1, KSR1,
PAX5, PRP4K, NRBP1, EP300, TAOK3, NPAT, LASP1, PRKAA1, HECW1, RAD50, YWHAQ, BAX, TP63, FMN2, ACVR2A, CHRNB4, SOX2, PKDCC, MLH1, TAL1, HASPIN, MAP3K20, KAT6A, PXK, KIAA1549,
CEP43, ETV4, ROCK1, CYB5R4, HNF1B, ARFGEF1, INSR, SMO, CLTC, PPM1E, ERCC5, MTOR, DAPK1, NRBP2, CDK11B, AXL, LRRK1, TNIK, HAPLN1, CDKN2C, NEK11, LTO1, CASTOR3P, MAP4K5, JAG1,
OMD, WNK1, NLRP10, CDKL2, GLG1, EPHA4, DFFB, TRRAP, UHMK1, CTBP2, UBR5, RIMS2, ILK, IKBKB, ID1, HIPK2, PIM2, PIK3C2B, LNX2, TPR, ZNF423, MAPKBP1, CDK18, TP53RK, BRSK2,
VAV1, ADAM17, TRPM7, ABL1, ZAP70, MN1, TLR7, ADARB2, TLR3, STK17B, NEK4, MYO18B, PAX3, SEPTIN6, ITGAV, MTUS2, ANGPTL4, MAST2, NFKB1, TNFRSF4, HDAC1, TSSK2, GADD45A, CHD8, MRTFA,
LGR5, ZMYM2, ELAVL1, PLEKHA5, MTMR11, ARAF, PDGFRA, CUBN, MAP3K5, SIK2, MSH5, CLK2, ERBB2, GCK, TRAF2, MAP3K12, HERC2, SCD, ADAM10, RPS6KL1, STK40, NEK5, FLNA, NTRK2, NFATC1,
PIK3CB, LMTK2, CNTRL, MAP4K4, ERN2, STK25, DDX1, MYH9, RPS6KA5, IL1RAP, BCL9, KMT2C, LTK, FH, DAXX, ALDH7A1, NUP214, MAP3K1, TNRC6B, TNFSF10, C1QTNF12, DMPK, PTPRD, GRB7, TRIM36,
PCM1, CSNK1G3, COL3A1, MSH2, CCDC50, PRKD1, SEMA3B, TGFBR2, CARD14, HSP90AB1, CDK19, CIC, SULF2, CCNT1, HLF, PDGFRB, RIF1, MAP3K7, EIF4G1, TAF1L, URB2, CHD5, HOXC11, TRPS1, RFC4,
STK32C, ADAMTS20, UBE2O, PAXIP1, CDKL1, RASA3, STK32A, AKAP12, SCYL2, NUMA1, MKRN3, RBL1, NUAK2, TEX14, GOLGA5, EIF3A, RGL2, AMZ2, DBN1, STK24, PI4KA, RELA, KMT2A, ALPK3, CRTC1,
MYH10, EPHB2, IGF1R, COL14A1, CSMD3, CAMKK1, CDC42BPB, NTRK3, EGF, PXN, MYT1, ATP10A, DYRK4, HDLBP, ADGRB1, TP53BP1, MCM3AP, ATP13A5, CRP, RPS6KC1, PMS1, PINK1, CYP1A2, MCF2, CASK,
AXIN2, MAPK9, NOS2, AFDN, COL18A1, PTPRC, AMHR2, MAP3K14, RIPK3, ANAPC5, PAPPA, PSIP1, PTCH2, HOXD11, TEK, LRP1, VCPIP1, CSF1R, EPHA5, LCK, ADAM28, AR, TRPM6, ANKK1, CIITA,
KLF6, STYK1, MAST3, ACKR3, NCOA1, ERCC6, NIPBL, ADAM22, PRKD2, MAPKAPK3, PML, EPHA6, LMNB1, RHOH, SRC, RPTOR, LRRK2, CYFIP1, ITPR1, NF1, NUP133, PPP3CA, SULF1, LTBR, SLCO4A1,
TRIM28, PORCN, DPYD, FLI1, SORL1, TSSK6, PDE4DIP, DLC1, MSN, PRKCA, MARK2, NLRP3, NRAS, HDAC6, MOK, SHC1, PARP9, CSF3R, CHL1, VDR, TCERG1L, SPEN, RUNX1T1, SPTAN1, ABCC3,
RASGRF2, MYH11, MAML3, ZNF217, RPS6KA6, MSH3, GTSE1, EPHA7, RPS6KA4
